Organism: Homo sapiens
Source: Probes & Drugs

Targets (12):
- ALOX15 (arachidonate 15-lipoxygenase): biochemical pActivity 4.7
- CASP1 (caspase 1): biochemical pActivity 4.8
- CASP7 (caspase 7): biochemical pActivity 4.9
- CSNK1A1 (casein kinase 1 alpha 1): biochemical pActivity 5.3
- FTL (ferritin light chain): biochemical pActivity 4.55
- HTT (huntingtin): biochemical pActivity 4.55
- KDM4E (lysine demethylase 4E): biochemical pActivity 4.55
- LMNA (lamin A/C): biochemical pActivity 4.8
- MAPT (microtubule associated protein tau): biochemical pActivity 4.7
- NPSR1 (neuropeptide S receptor 1): biochemical pActivity 4.9
- RORC (RAR related orphan receptor C): biochemical pActivity 4.6
- TSHR (thyroid stimulating hormone receptor): biochemical pActivity 4.9

Compound: ML059 Analog
